foot muscle
Mus musculus, Alliance of Genome Resources curated wild-type expression

Identifier: EMAPA:36160
Parent terms: is a hindlimb muscle; part of foot
Child terms with annotated genes: flexor digitorum longus (7)
Aspect: anatomical structure

Genes expressed here (3):
- Ankrd1 (ankyrin repeat domain 1): (TS23, RNA in situ) PMID:9382869
- Csrp3 (cysteine and glycine-rich protein 3): (TS23, RNA in situ) PMID:9382869
- Myog (myogenin): (TS26, RNA in situ) PMID:31874220

Further genes annotated to more specific terms (7):
- Col2a1 (collagen, type II, alpha 1)
- Col5a2 (collagen, type V, alpha 2)
- Col11a1 (collagen, type XI, alpha 1)
- Mstn (myostatin)
- Col5a1 (collagen, type V, alpha 1)
- Col11a2 (collagen, type XI, alpha 2)
- Col1a1 (collagen, type I, alpha 1)
